Relations of Homo sapiens SPRED1 in MSigDB transcription factor motif sets, through Pathway Commons

SPRED1 has its expression controlled by AR; CEBPA; CEBPB; EGR1; ETS1; GTF3A; HLF; IL10; JUN; MAFG; MEIS1; NFE2; NFIL3; REPIN1; STAT5A; STAT6; TCF3; TEAD1; TEF; TGIF1; ZBTB14.